Organism: Homo sapiens
Source: ChEA3 tissue library, adipose
Content: genes co-expressed with the factor in samples of this tissue

Co-expressed genes (300):
TPM1, ITGB1BP2, RP11-578F21.10, SOX14, LRRC71, ALOX12B, ACTA2, CNN1, GRHL3, CCDC42, CRYBG2, ALOXE3, RP11-12M9.4, RP11-716A19.3, RP11-959F10.5, GAS2L1P2, CYP2A7, RP11-92K2.2, ATP2A1, SDR9C7, AC005014.5, AP000620.1, RPL31P35, SRF, SOX1,
RP11-555H23.1, DNAJB5, AP000593.5, PPP1R3A, AC006026.9, WNT4, SFN, DNAJC8P1, DPP3P1, PPIAP31, ACTA1, SDHDP2, RP11-220H4.6, WNK4, MYH13, RP11-96J19.1, HNRNPA1P51, ANP32BP1, RP11-697E2.7, ACTN3, RP11-42D20.1, RP11-37J13.1, FARSBP1, BUB1B-PAK6, RP11-7F17.1,
AC010894.4, GAPDHP44, KRT17P2, GAPDHP65, NPM1P50, CACYBPP2, RP1-144F13.4, RP13-313G19.2, MYH8, ARL4AP1, RPL7AP6, RP4-654C18.1, KRT15, KRT8P18, AP000619.6, MYH6, VDAC1P3, KRT73, KRT18P29, SERPINB12, ABCA12, GAPDHP63, API5P1, RP11-516A11.1, NPM1P37,
IGFBP1, RPL4P2, CHCHD3P1, HNRNPA1P8, LCE1E, ALDOAP1, KLK13, RAB1C, KRT80, RP11-352B15.5, VDAC1P2, LIPK, GDPD2, AC087499.5, KASH5, DNAJC19P9, RP11-12M9.3, COPS5P1, KRT89P, ACTG1P12, PRR13P4, TLK1P1, MYL3, RP11-142L4.2, ZFYVE9P2,
KRT8P40, GOT2P3, GAPDHP60, KRT8P20, KRT17P3, CNFN, IPPKP1, TNNI3, LCE1B, RP11-344H11.5, KRT75, KRT17P1, MYH4, KRT32, ABCG4, SOX2, SULT1D1P, KRT19, RCC2P4, KRT74, KRT87P, RP1-52J10.9, ALDOAP2, LCE4A, KRT4,
RP11-342M1.6, RP1-101G11.2, KRT76, KRT8P11, KRT13, PPP1R12BP1, SOX21, LCE5A, RP1-43O17.1, KRT6B, KRT18P33, LCE1A, HMGA1P6, LCE2D, RP11-438O11.1, LCE1C, TMPRSS13, LCE2B, LCE1D, RP5-1053E7.3, CSRP3, NECTIN4, LORICRIN, GJA6P, RP11-12A20.7,
CTC-260E6.2, FDPSP1, CTD-2643K12.1, CHCHD3P3, MTCO1P24, EFL1P1, AC000077.2, RPSAP53, LCE1F, CTB-23I7.2, GAPDHP37, RP3-352A20.1, RP11-69M1.3, IGBP1P3, SLC25A41, BARHL1, ENO3, HNRNPA1P74, SERPINB5, BARX2, RP11-1166P10.1, GMFBP1, RP11-120B7.1, RP11-44N17.1, HSPE1P6,
MYL7, TNNC2, APOBEC2, MTHFD2P7, XKRX, UBE2NL, MYH7, KRT8P13, RP11-397E7.2, VDAC1P11, GAPDHP51, EEF1A1P12, RP3-426I6.2, THUMPD3P1, RP11-193H5.2, RP11-672L10.5, CYCSP1, PPIAP11, PKMP1, IPO7P2, RP3-507I15.1, GK2, PARP1P1, MARCHF4, MYT1,
FAF2P1, AC104131.1, FABP3P2, UBE2D3P2, CYCSP38, CTPS1, CKM, TNRC18P2, HMGB3P13, RP11-561N12.1, RP11-30K9.7, RP4-785G19.2, RP11-73B8.2, FOXN3P1, RP11-12P19.2, RP1-261D10.1, OR7E162P, RPL7AP4, RP11-364L4.1, PTGER1, PSAT1P2, CTA-714B7.4, GAPDHP29, RP11-92C4.4, NMD3P1,
AFG3L2P1, GAPDHP41, AC016739.2, RP11-553L6.3, RP11-434I12.5, RPL15P1, VSIG8, PA2G4P1, MYH2, NPM1P49, ZFAND6P1, NUTF2P7, MYH10, RPS4XP6, RAD17P1, RP11-409C19.2, TAGLN, JPH2, GSTA5, WIF1, CACNB1, POU3F2, RPS4XP20, RP11-388B24.4, RP11-322A17.1,
AC092569.2, COL12A1, WNT7A, RP11-190A12.7, DNAJB1P1, SETP3, ENSAP2, RP11-599B13.6, RP4-570O12.2, RPL36AP21, RP11-524L6.2, PORCN, EEF1A1P24, TNNI2, RPS4XP1, PCGF7P, TUBBP8, EEF1GP3, RP11-429H5.1, RPLP0P11, CTAGE10P, KRT78, AC092573.2, NUFIP1P1, RP11-293D9.2,
SLC26A9, WWP1P1, NACA3P, RP11-109P14.8, KRT2, RPL7AP38, TCEA1P3, RP11-467N20.7, NDUFB9P2, ITGA11, RP11-274J2.1, ANP32BP3, RP11-325O24.2, GS1-590J6.2, CAPNS2, RPL7P5, CCDC33, CR1L, EEF1A1P16, EIF5AP4, MICAL2, SUCLG2P2, RPL4P3, RP11-451J24.1, PGK1P2

Transcription factor: NPAS4 (neuronal PAS domain protein 4)
